# Rheumatoid arthritis

Organism: Rattus norvegicus
Source: miEAA, KEGG mature

microRNAs (14):
- rno-miR-150-5p
- rno-miR-199a-5p
- rno-miR-27a-3p
- rno-miR-203a-3p
- rno-miR-181c-5p
- rno-miR-190a-5p
- rno-miR-221-5p
- rno-miR-344b-1-3p
- rno-miR-200a-3p
- rno-miR-21-5p
- rno-miR-27b-3p
- rno-miR-144-3p
- rno-miR-29a-3p
- rno-miR-29b-3p
